Relations of Homo sapiens SLC12A7 in MSigDB transcription factor motif sets, through Pathway Commons

SLC12A7 has its expression controlled by IRF1; IRF7; IRF8; MAZ; STAT1; STAT2.